Gene list: PMC8873609-mmc3.xlsx-Down-regulated In tumor-ITLN1
Species: Homo sapiens
Database: Enrichr library Rummagene signatures
Study: PMC8873609
Set type: gene sets mined from supplementary tables of open-access papers
Resource: https://rummagene.com/

Labelled down (293):
SGCG, CBLN4, BDNF, HPR, GYPB, TENT5B, CD5L, EIF1AX, SIRPB1, GYPE, ANGPTL7, VSIG4, CA4, FAM162B, CD36, NEFM, MYOC, SOSTDC1, PSAPL1, KRT4, RPS4X, SIRPG, LSMEM2, TTLL7, FOLR2,
ADAMTS4, HOXC6, LRRN4CL, CAMP, INSC, RS1, FABP4, SLN, DNASE1L3, CCK, GRK5, SFRP2, PI16, GFPT2, CYP3A43, KCNT2, ARHGEF26, SLC27A6, PALM2AKAP2, OVCH2, CD52, CTNND2, BNC1, DCC, COL6A6,
WT1, APLN, MYRF, SBSPON, MCEMP1, GPR17, S100A4, OASL, EPGN, HYAL1, HBA2, LOXHD1, COL12A1, MFAP5, ABCA9, HELT, ADAM29, GUCA2A, GYPA, EIF1AY, HOXC9, DDX3Y, GPA33, SFTPA2, CCDC141,
SNCA, RSPO4, MYH2, AQP9, ABCG2, HIGD1B, TRIM58, STX11, CLIC5, TBX18, RAB40AL, ANKRD1, HOXA6, RAB40B, UPK3B, IHH, NECAB1, ENTREP2, GLIPR2, LAMA3, CACNA1S, WNT7A, MME, SERPINA9, FREM3,
ACADL, ADGRE1, ALKAL2, PCOLCE2, ADGRG3, HAS1, PPBP, CLEC4E, TUBB6, SYT4, LRRC36, TNNT1, RSPO3, MARCO, ODAM, HP, PLA2G2A, TREM1, PTPRQ, GALNT13, ADTRP, TNXA, PTPN5, UPK1B, BMPER,
AGER, DPP6, APOLD1, ANXA3, GPIHBP1, PLCXD3, CRTAC1, AGRP, ADAM33, CNTN6, LRRC2, MOGAT1, HBD, S100A3, KCNK3, PKHD1L1, FAM107A, KCTD8, FCGR3A, ALAS2, SSTR1, ARHGEF4, GPM6A, MYO7B, RAB40A,
RTKN2, GPD1, CLEC6A, HRCT1, SFRP5, CCDC178, TRDN, ANO1, PTGIS, SH3GL2, GPR158, MSR1, IL6, CXCR1, KDM5D, PRKG2, CCDC85A, SFRP1, GNG11, SMTNL2, SEMA5A, ANGPTL1, HHIP, MYZAP, QRFPR,
FMO2, NPY5R, PRLH, MAPK4, GRIA1, BTNL9, ABCA8, ALDH1A2, HOXD9, FAM167A, PLAC9, ANXA8, TMEM139, DES, CXCL5, SLITRK2, LYVE1, SPOCK2, CYP3A5, FPR1, CLDN18, IL1A, KLRG2, FRMD3, NCKAP5,
ANXA8L1, CPA4, ADCY8, CCIN, IQSEC3, EMP2, CXCL6, GDF6, EDN3, GLP2R, AKAP12, NPY1R, POPDC3, PRND, LILRA5, CCBE1, FCGR3B, CACNG4, ADAMTS15, NRG3, HOXD10, RXFP1, TNNC1, GCOM1, PKDCC,
FZD10, MEDAG, SPAAR, RGS9BP, TNXB, ASPA, TINCR, MMRN1, PDE10A, SLC5A1, KLRD1, MT2A, ENPP2, SLCO1A2, STXBP6, SLC19A3, SFTPA1, C8B, ADGRG4, RBP2, PTPRB, ANGPT4, PCARE, CLEC3B, FFAR2,
CPB1, HBA1, TMEM74B, CAV1, SERTM1, RETREG1, USP9Y, IGF2, KCTD16, TAC1, MGAT3, FOLR3, PDPN, PCK1, FFAR4, SLC5A9, WNT3A, ST6GALNAC5, UTY, RBP4, SLIT2, LIN7A, DEFB1, NDRG4, ITLN2,
CHRM4, PDE6A, SYNM, ADAMTS1, POLR2M, FIBIN, MT1X, HMGCS2, SCUBE1, ITLN1, JAKMIP2, TTPA, RSPO1, HOXC8, SH3GL3, ACKR4, HBB, CAV2
